# RNASEH1

Organism: Homo sapiens
Source: miEAA, NPInter mature

microRNAs (31):
- hsa-miR-27b-3p
- hsa-miR-27a-3p
- hsa-miR-129-2-3p
- hsa-miR-491-3p
- hsa-miR-128-3p
- hsa-miR-92b-3p
- hsa-miR-363-3p
- hsa-miR-367-3p
- hsa-miR-186-3p
- hsa-miR-629-3p
- hsa-miR-561-3p
- hsa-miR-32-3p
- hsa-miR-4328
- hsa-miR-224-3p
- hsa-miR-557
- hsa-miR-150-3p
- hsa-miR-1276
- hsa-miR-488-3p
- hsa-miR-1205
- hsa-miR-450b-3p
- hsa-miR-545-3p
- hsa-miR-582-3p
- hsa-miR-149-3p
- hsa-miR-148a-3p
- hsa-miR-25-3p
- hsa-miR-384
- hsa-miR-103a-2-5p
- hsa-miR-92a-1-5p
- hsa-miR-513a-3p
- hsa-miR-507
- hsa-miR-331-3p
